paracetamol pharmacokinetics pathway
Mus musculus, Rat Genome Database Pathway Ontology annotations

The pathway of processing - absorption, distribution, metabolism or elimination - of paracetamol, a widely used analgesic known as acetaminophen. Genetic variations can result in changes in the availability of the drug.

Identifier: PW:0001525
Synonyms: acetaminophen pharmacokinetics pathway
Parent terms: is a paracetamol drug pathway
Evidence codes: ISO sequence orthology; TAS traceable author statement

Genes annotated directly (8):
- Abcc2 (ATP-binding cassette, sub-family C member 2): TAS PMID:23462933
- Abcc3 (ATP-binding cassette, sub-family C member 3): TAS PMID:23462933
- Abcc4 (ATP-binding cassette, sub-family C member 4): TAS PMID:23462933; ISO from SMPDB
- Abcg2 (ATP binding cassette subfamily G member 2 (Junior blood group)): TAS PMID:23462933; ISO from SMPDB
- Cyp2e1 (cytochrome P450, family 2, subfamily e, polypeptide 1): TAS PMID:23462933; ISO from SMPDB
- Sult1e1 (sulfotransferase family 1E, member 1): ISO from SMPDB; ISO PMID:23462933
- Ugt1a1 (UDP glucuronosyltransferase 1 family, polypeptide A1): ISO from SMPDB; ISO PMID:23462933
- Ugt1a6a (UDP glucuronosyltransferase 1 family, polypeptide A6A): ISO PMID:23462933

Genes annotated directly: ISO from SMPDB (24):
Abcc5, Cyp3a11, Abcc1, Abcb1a, Sult1a1, Pdia4, Dnajb11, Hspa5, Cyp2d22, Ugt1a6b, Gstt1, Sdf2l1, Hyou1, Pdia6, Pdia2, Erp29, Gstp1, Cyp2a5, Cyp1a2, Ugt1a9, Cyp2a4, Sult2a1, Hsp90b1, Ppib
